Relations of Saccharomyces cerevisiae GAD1 in curated interaction databases, through Pathway Commons

GAD1 interacts with CMD1 (BioGRID) [PMID 11031268]; COQ9 (BioGRID) [PMID 28539364]; LSM1 (IntAct/BioGRID) [PMID 10900456]; NAB2 (BioGRID) [PMID 19840948]; SSA1 (IntAct) [PMID 23217712].